pseudohyphal growth
Candida albicans SC5314, Gene Ontology annotations

The process in which cells grow as a chain of physically attached, elongated cells in response to an environmental stimulus or stimuli.

Identifier: GO:0007124
Parent terms: is a cell growth; is a growth of unicellular organism as a thread of attached cells
Aspect: biological process
Evidence codes: IBA biological aspect of ancestor; IMP mutant phenotype

Genes annotated directly (8):
- CPH1 (homeodomain family transcription factor): acts upstream of or within, IMP PMID:16039996
- EFG1 (KilA-N domain-containing central transcriptional regulator EFG1): acts upstream of or within, IMP PMID:9155024; IMP PMID:16039996; IMP PMID:11290709
- EFH1 (KilA-N domain-containing transcriptional regulator EFH1): acts upstream of or within, IMP PMID:15218092
- GRR1 (SCF ubiquitin ligase complex subunit): acts upstream of or within, IMP PMID:16730201; IMP PMID:16987179
- HSL1 (protein kinase): acts upstream of or within, IMP PMID:14769857
- PFY1 (profilin): acts upstream of or within, IMP PMID:39992147
- RAP1 (DNA-binding transcription factor): acts upstream of or within, IMP PMID:12706897
- SPA2 (Spa2p): involved in, IBA
